Compound: RO3305377-001
Species: Homo sapiens
Database: Probes & Drugs

Targets (42):
- AAK1 (AP2 associated kinase 1): inhibitor; biochemical pActivity 6.04
- AKT3 (AKT serine/threonine kinase 3): inhibitor; biochemical pActivity 5.86
- BCR (BCR activator of RhoGEF and GTPase): inhibitor; biochemical pActivity 6.11
- BMP2K (BMP2 inducible kinase): inhibitor; biochemical pActivity 5.72
- BTK (Bruton tyrosine kinase): inhibitor; biochemical pActivity 5.93
- CAMK4 (calcium/calmodulin dependent protein kinase IV): inhibitor; biochemical pActivity 5.67
- CAMKK2 (calcium/calmodulin dependent protein kinase kinase 2): inhibitor; biochemical pActivity 5.79
- CDK7 (cyclin dependent kinase 7): inhibitor; biochemical pActivity 6.42
- CLK1 (CDC like kinase 1): inhibitor; biochemical pActivity 5.9
- CLK4 (CDC like kinase 4): inhibitor; biochemical pActivity 6.1
- EPHA2 (EPH receptor A2): inhibitor; biochemical pActivity 6.01
- EPHA4 (EPH receptor A4): inhibitor; biochemical pActivity 6.0
- EPHA5 (EPH receptor A5): inhibitor; biochemical pActivity 6.32
- EPHB2 (EPH receptor B2): inhibitor; biochemical pActivity 6.26
- EPHB4 (EPH receptor B4): inhibitor; biochemical pActivity 6.45
- ERCC2 (ERCC excision repair 2, TFIIH core complex helicase subunit): inhibitor; biochemical pActivity 6.52
- FER (FER tyrosine kinase): inhibitor; biochemical pActivity 6.44
- FLT4 (fms related receptor tyrosine kinase 4): inhibitor; biochemical pActivity 5.81
- GAK (cyclin G associated kinase): inhibitor; biochemical pActivity 6.41
- GSK3A (glycogen synthase kinase 3 alpha): inhibitor; biochemical pActivity 6.34
- GSK3B (glycogen synthase kinase 3 beta): inhibitor; biochemical pActivity 6.14
- MAPK10 (mitogen-activated protein kinase 10): inhibitor; biochemical pActivity 6.1
- MAPK14 (mitogen-activated protein kinase 14): inhibitor; biochemical pActivity 6.98
- MAPK9 (mitogen-activated protein kinase 9): inhibitor; biochemical pActivity 6.28
- PAK4 (p21 (RAC1) activated kinase 4): inhibitor; biochemical pActivity 5.93
- PAK6 (p21 (RAC1) activated kinase 6): inhibitor; biochemical pActivity 5.79
- PIP4K2C (phosphatidylinositol-5-phosphate 4-kinase type 2 gamma): inhibitor; biochemical pActivity 5.66
- PKN1 (protein kinase N1): inhibitor; biochemical pActivity 5.68
- PKN3 (protein kinase N3): inhibitor; biochemical pActivity 5.87
- PLK4 (polo like kinase 4): inhibitor; biochemical pActivity 6.21
- PRKAA1 (protein kinase AMP-activated catalytic subunit alpha 1): inhibitor; biochemical pActivity 6.01
- PRKACB (protein kinase cAMP-activated catalytic subunit beta): inhibitor; biochemical pActivity 5.86
- PRKAG1 (protein kinase AMP-activated non-catalytic subunit gamma 1): inhibitor; biochemical pActivity 6.1
- PRKAG2 (protein kinase AMP-activated non-catalytic subunit gamma 2): inhibitor; biochemical pActivity 6.24
- PTK2 (protein tyrosine kinase 2): inhibitor; biochemical pActivity 6.2
- PTK2B (protein tyrosine kinase 2 beta): inhibitor; biochemical pActivity 6.41
- PTK6 (protein tyrosine kinase 6): inhibitor; biochemical pActivity 5.93
- RET (ret proto-oncogene): inhibitor; biochemical pActivity 6.11
- RPS6KA6 (ribosomal protein S6 kinase A6): inhibitor; biochemical pActivity 6.31
- SIK2 (salt inducible kinase 2): inhibitor; biochemical pActivity 6.0
- TNK1 (tyrosine kinase non receptor 1): inhibitor; biochemical pActivity 6.49
- TNK2 (tyrosine kinase non receptor 2): inhibitor; biochemical pActivity 6.47
